Organism: Homo sapiens
Source: ChEA3, Enrichr query co-occurrence library
Content: the 300 genes that most often appear with the factor in gene lists submitted for enrichment analysis

Co-occurring genes (299):
NANOG, POU5F1, SOX2, SALL4, PRDM14, DPPA4, L1TD1, CRIPTO, ZIC3, OTX2, TRIML2, MYCN, NR5A2, LIN28A, CLDN6, FZR1, CXXC1, TET1, ZSCAN10, EPCAM, NCOA3, SLC7A3, HOOK2, MYBL2, NR0B1,
DPPA2, TBX3, DNMT3B, AURKB, SALL1, ALPL, KLF2, KLF4, ESRRB, NODAL, TRIM71, LEFTY2, BHLHE40, CHEK2, JARID2, TFAP2C, COBL, FOXD3, CYP26A1, SEMA6A, PMEL, UPP1, TINAGL1, FGF4, KLF5,
KIT, TUBB2B, TCL1A, IFITM1, LRIG1, ZIC2, GATA3, CYP2S1, ESRP1, GLDC, TFCP2L1, F2RL1, UTF1, LAMA1, SFRP2, CDH15, LIN28B, VSIG2, SLC2A3, APOE, MYC, ELAVL2, GDF3, ACTA1, SFRP1,
EOMES, USP44, SGK1, IGF2BP1, TGIF1, GBX2, SLCO4C1, ETV4, GJA1, PXDN, GPC4, POLR1B, DLEC1, PMAIP1, KDR, DKK1, CLDN4, LEFTY1, FBXO15, CCN2, NEFL, SALL3, LHFPL3, SLC6A15, HOOK1,
HELLS, CNTNAP2, CLDN7, SHISA2, MYB, SOX11, SLC15A1, RBPMS2, VRTN, CRABP1, IGFBP2, GRHL2, RCOR2, LAMC2, GATA6, EPHA4, TRIML1, FZD9, HSPB1, ASNS, EGR1, GABRB3, PHC1, GDF15, ETV5,
ZFP57, MREG, GLI2, TFPI, PSAT1, ASS1, BMP7, BMP4, PROM1, PRDM1, BCL11A, ZIC5, FOXH1, BCAT1, TERF1, TENT5B, PDPN, LPAR1, DPPA3, RBM47, NID2, KIF1A, AKAP12, SOX15, CNMD,
MSH6, ENC1, EPAS1, CKB, NELL2, FZD5, CXCR4, PDGFRA, GFPT2, DLK1, MORC1, PTP4A3, NR6A1, GAL, FGFR1, JAM2, DMRT1, BEND4, AP1M2, AASS, TRH, MME, WFDC2, PRSS8, SP5,
TEAD4, CCND1, SEMA5B, DDR2, ZYG11A, CGNL1, LONP1, CA2, MT2A, SOX3, CENPF, RAB17, PDGFA, LRCH4, CDCP1, STMN2, PODXL, STC2, PDPK1, CCN1, FOXA3, DNMT3L, RNF125, CACNA1A, ERBB3,
MEIS1, DDIT4, GNG4, PITX2, TCEA3, SPARC, KRT18, ELF3, SLC25A15, OSER1, HSD17B14, RPRM, DPP4, ID1, GJB3, NPTX2, PPARG, TCF7L1, COCH, GCNT2, CYP1B1, B3GNT7, MEIS2, ECT2, CELSR1,
CECR2, CXCL12, GATA4, LRP2, MTF2, FOXA2, WNT5A, DPYSL3, SOX17, H19, MSX2, HESX1, THBS1, SERPINB8, BST2, CADM1, MMP25, KCNK5, TXNIP, NFE2L3, FOS, JADE1, CXCL10, DLGAP5, SALL2,
KRT8, PLPPR3, MELTF, S100G, CDC6, SOAT2, LCK, CD9, ANKRD1, HMGA1, RGS18, PAX6, SMPDL3B, FGFR2, APOC1, HEY2, IGSF21, RASL11B, CLDN3, SINHCAF, HAND1, FLRT2, OVOL2, UBE2C, UNC5D,
SPRY2, SULF2, JAG1, PCDH7, PIPOX, DUSP29, ACTC1, LEF1, COL2A1, NIBAN1, SLIT2, MAP7, KDM5B, SYNDIG1, FAM169A, LRRC34, CITED2, KCNN2, DMKN, ZMAT4, EFEMP1, FN1, CHD6, NASP

Transcription factor: ZFP42 (ZFP42 zinc finger protein)
